Organism: Mus musculus
Source: miEAA, miRTarBase mature

microRNAs (3):
mmu-miR-124-3p, mmu-miR-219a-5p, mmu-miR-758-3p

microRNA set: Zbtb18
